microRNA set: Lrrc19
Species: Mus musculus
Database: miEAA, miRTarBase mature

microRNAs (4):
mmu-miR-3082-5p, mmu-miR-466f-3p, mmu-miR-466o-3p, mmu-miR-466m-3p
